Organism: Pseudomonas aeruginosa PAO1
Source: Gene Ontology annotations
Aspect: molecular function
Evidence codes: EXP inferred from experiment; IEA electronic annotation

Genes annotated directly (1):
- exaA (quinoprotein ethanol dehydrogenase): enables, EXP PMID:19224199; EXP PMID:8380982; IEA

GO term: alcohol dehydrogenase (cytochrome c) activity
Catalysis of the reaction: 2 [Fe(III)cytochrome c] + a primary alcohol = 2 [Fe(II)cytochrome c] + an aldehyde + 2 H+.
Identifier: GO:0052934
Synonyms: alcohol:cytochrome c oxidoreductase activity; PQQ-dependent alcohol dehydrogenase activity
Parent terms: is a oxidoreductase activity, acting on the CH-OH group of donors, cytochrome as acceptor
